Gene set: Primary somatosensory area, lower limb, layer 6b
Species: Mus musculus
Database: Enrichr library Allen Brain Atlas
Set type: genes expressed above or below the brain average in a brain structure
Resource: http://www.brain-map.org/

Up-regulated or higher (301):
Plpp7, H1f6, Fbxo9, Hdlbp, Pex11a, Kctd20, Gipc1, Melk, Il18r1, Tmeff1, Dennd5b, Slc1a5, Dpp9, Dlst, Ttc7, Cpped1, Exoc1, Higd2a, Thap4, Wdr4, Avpr1a, Coq9, Myh4, Slc13a5, Inppl1,
Fgfr1op2, Rhobtb2, Meis3, Actbl2, Ppp6r1, Cdc42se1, Tbc1d30, Ppme1, 4833439L19Rik, Gins1, Ap2s1, Mapk10, Pld4, Nup35, Sytl2, Tcf7l1, Acsl1, Gpank1, Rxfp2, Rell1, Cyfip2, Dut, Ppp1ca, Ubxn6, Dgki,
Calhm2, Rnf8, Fbxl5, Lpcat4, Hnmt, Dusp3, Sgtb, C9ORF16, Lrp1, Pir, Tmed9, Faf2, Smap1, Ptgs1, Taf1a, Ier5, Setd7, Psmb10, Omd, Abcf2, Aco1, Htr2a, Acaca, Cul3, Col6a1,
Ephb6, Pik3r1, Chaf1b, Phf12, Pgam5, Clk3, Wee1, Osbpl1a, Vapa, Snx24, Slc7a1, Mib1, Sdhaf2, Ntpcr, C14ORF93, Cd46, Adgrl1, Hnrnpab, Gfra2, Zc3h6, Pdgfc, Tnfsf18, Plekha2, Akap6, Efna5,
Slc10a2, Tnfrsf8, Drp2, Ints7, Vipr1, Ufd1, Prickle1, Kcnq5, Igsf9b, Tmem33, Zbtb39, Zdhhc9, Dusp7, Afg1l, Arl5c, Srp68, Spire1, Maf1, Unc13a, Cenpb, Dnase1l2, Arfgef1, Prkcb, Ptf1a, Kdm2a,
Ppfia3, Adrb1, Afap1l1, Ezh1, Gale, Rnf24, Tpd52, Cdyl2, Pip4p2, C9ORF135, Ppt2, Herc4, Rint1, Nr3c1, Mllt3, Apba2, Bpnt1, Ssbp3, Amdhd1, Ak2, Nrl, Mrpl48, Prpf8, Serpina5, Pdlim1,
Tbrg1, Cdh12, Mmp17, UGT2B7, E2f8, Hoxc11, KIAA1715, Pcnx2, Dyrk2, Syt12, Dync2i1, Psma7, Vps13b, Satb2, ZNF471, Rsf1, Lman1, Rock1, Dstn, Sharpin, Trim32, Unc45a, Klf9, Baz2a, Nudt4,
Trak2, Cdipt, Sulf2, Satb1, C7ORF26, Atrx, Prss35, Zpbp, Hivep1, Sel1l, Cyb5r4, Col12a1, Amn1, Phkg2, Trp53inp1, Zfp74, CCL21, Tesmin, Lratd2, Grm3, Myo5a, Psme4, FAM205A, Rock2, Actc1,
C11ORF97, Ndufc2, Ccdc25, C7ORF62, Egfl7, ZNF449, Itgav, D130043K22Rik, Slc25a42, Ube4a, Ide, Mageb5, Fam131b, Lep, Ift172, Irgq, Ppid, Pcdha12, Camk2g, Tmbim4, Vps26a, Esco1, St6gal2, Cacnb4, Ticam2,
Myo3a, Eps15, Hgs, Ubash3a, Inf2, Pip5k1a, Slc8a1, Clstn2, Nek6, Wnt10a, Hgf, Dcaf17, KIAA1462, Zkscan1, C11ORF57, Ubxn1, Bnip3, Il17ra, Glipr2, Fhod3, Igsf21, Cfi, Mnt, Tbc1d24, Zbtb7a,
Pacc1, Zfp90, N4bp3, Fech, Slfn5, Rbm19, 4933427D14Rik, Brf2, Pak5, Myl4, Psd3, Ndfip2, Usp14, Chsy3, Pdlim5, Syt13, Zbtb6, Sp2, Scrn1, Gbp5, SLC35E2B, C9ORF3, Tnpo2, Krt80, Gnl1,
Hmmr, C12ORF45, Sdk2, Cd300c, Sort1, Ccdc12, Med17, Arfgef2, Ppm1l, Tmem63c, Tm7sf3, Ly6e, Cggbp1, Fam8a1, Tle4, Septin7, Scrg1, Hddc3, Serinc2, Marchf5, Rab11fip4, Nlgn1, Dkk3, Arhgap25, Igfbp4,
Hs3st2

Down-regulated or lower (300):
Abcc6, Abhd5, Accs, Acot8, ACSM2A, Adam28, Adamts1, Adamts6, Adcy7, Adgrg4, Agmat, Agr3, Aknad1, Akr1d1, Aktip, Alkbh3, Alox15, Alppl2, Amdhd2, Ampd3, Angpt1, Ankfn1, Ankk1, Apool, Aqp4,
Arl9, Art4, Asb9, Asf1a, Tat, Atf3, Auh, B3gnt8, Baiap3, Bbox1, Bche, Best2, Bicc1, Bpi, Bpifa1, Bpifb2, C12ORF71, C17ORF74, C17ORF89, C22ORF23, C5ORF63, C6ORF165, Cachd1, Calb2, Calr3,
Casq1, Cav1, Cbln3, Ccdc83, Ccne2, Cdhr1, Cfl2, Chad, Cib4, Cideb, Cndp1, Col4a5, Col5a2, Col6a6, Col9a1, Creb3l1, Crebzf, Ctf1, Ctnna3, Cxcl10, Cyp26a1, Cyp2e1, Ddx3x, Crp, Dmbx1,
Dnajc5g, Dppa5a, Dram1, Dsc2, Dsp, Ece2, Ecel1, Eddm3b, Eef1d, Efhd1, Ehd4, Elmo3, Emg1, Eml3, Eml6, Epha1, Epo, Ets1, F10, Fank1, Fbxo10, Fgd5, Fgf15, Folr2, Foxb1,
Gabrq, Gal, Galr1, Gfra1, Gfus, Ghr, Gk, Gkap1, Glb1l3, Glra3, Gmps, Gpc6, Gpr132, Gprasp3, Gtf3c2, Ngb, Gucy2c, Gucy2d, Haus4, Hdac10, Hebp2, Hhat, Hmgcs2, Hopx, Hoxb13,
Hoxb6, Hsd17b2, Htr2c, Il17rb, Il1r2, Il22ra1, Impg1, Iqcf1, Iqck, Irf1, Isl1, Jam2, Jmjd8, Kcne4, Kcp, Kctd19, KIAA1751, Klhl34, Klrb1, Kremen2, Lamb2, Lctl, Ldoc1, Letmd1, LGALS9B,
Lhx5, Lmx1b, Lpp, Lrrc27, Lrrc63, Ltbp1, Ly6g5b, Ly75, Mageb1, Map3k10, Ebf3, Masp2, Micall2, Mlc1, Mmp9, Morc4, Mpp4, Mylk, N4bp2, NAT6, Nat8, Ndufaf2, Nek5, Nrf1, Nfil3,
Nlrc3, Nlrp5, Myc, Notch4, Nrp2, Nsun6, Nt5e, Nts, Nubpl, Oprm1, Or10a2, Or4m1, Or51i2, Or52d1, Or8d4, Otop3, Pax7, Pcsk6, Pde6b, Pdp2, Peg10, Peli2, Pigp, Pkd1l2, Pla1a,
Plcb3, Plcd1, Plekhf2, Pnma3, Ppil1, Ppp1r27, Prdm5, Prkra, Prlhr, Prokr2, Prph2, Prrx2, Prss41, Prss42, Psapl1, Pudp, Qprt, Radil, Rec8, Ret, Rftn1, Rfx3, Rhbdf2, Ripk3, Rnf135,
Rnf222, Rps12, Rrad, Rtl4, Sall3, Samd11, Scarb1, Selenov, Serping1, Setdb2, Sh2d1a, Sh2d1b1, Shh, Siglece, Skap1, Slamf9, Slc17a6, Slc18a2, Slc1a6, Slc22a13, Slc2a4, Slc41a3, Slc5a8, Smpd2, Sntb1,
Sox13, Sparc, Spo11, Sprr1a, Syce3, Taar5, Tacr3, Tagln2, Tas1r2, TAS2R7, Tbc1d4, Tcfl5, Polk, Ticam1, Tmc1, Tmem117, Tmem171, Tmem176a, Tmem181a, Tmem221, Tmem45b, Tmprss12, Tmub1, Tnn, Tpd52l1,
Ttll3, Uaca, Ube2l6, Upf2, Vav1, Vpreb3, Vsig1, Vwa1, Wee2, Xkr5, Xrcc3, Yars2, Zbtb49, Zc3h8, Zdhhc3, Zfhx3, Zfp474, Zfp518a, Zfp618, Zfp667, Zfp879, ZNF208, ZNF395, Zng1, Znhit6
